Phenotype: intermediate cell mass of mesoderm
Species: Danio rerio
Database: ZFIN single-gene phenotypes, by affected structure or process
Identifier: ZFA:0000033
Synonyms: ICM; intermediate cell mass of Oellacher; posterior intermediate cell mass
Parent terms: is a anatomical entity; is a portion of tissue; part of hematopoietic system
Child terms with annotated genes: blood island (73)
Aspect: zebrafish anatomy

Genes whose perturbation gives this phenotype (71):
- ago2 (argonaute RISC catalytic component 2): (hemoglobin complex absent) ago2<ya100/ya100> ZDB-PUB-110701-1
- ak2 (adenylate kinase 2): (apoptotic process increased process quality) ak2<hg14/hg14> ZDB-PUB-150708-3; (apoptotic process increased process quality) ak2<hg16/hg16> ZDB-PUB-150708-3; (apoptotic process increased process quality) EKW + MO1-ak2 ZDB-PUB-150708-3; 2 more
- bif1.1 (BMP-inhibitory-factor 1.1): (decreased amount) AB + MO1-bif1.1 ZDB-PUB-190308-4
- birc5b (baculoviral IAP repeat containing 5b): (apoptotic) la781Tg + MO5-birc5b ZDB-PUB-090123-11; (apoptotic) WT + MO5-birc5b ZDB-PUB-090123-11
- bmper (BMP binding endothelial regulator): (morphology) la781Tg + MO3-bmper ZDB-PUB-070711-43
- c1ql4l (complement component 1, q subcomponent-like 4 like): (apoptotic) WT + MO1-c1ql4l ZDB-PUB-080610-2
- cdan1 (codanin 1): (decreased amount) WT + MO1-cdan1 ZDB-PUB-210709-8; (increased amount) WT + MO1-cdan1 ZDB-PUB-210709-8
- cftr (CF transmembrane conductance regulator): (decreased amount) cftr<scu102/+> ZDB-PUB-180223-25; (decreased amount) AB + MO2-cftr ZDB-PUB-180223-25
- chrd (chordin): (distended) WT + TALEN1-chrd ZDB-PUB-180913-27; (increased size) TL + MO2-chrd ZDB-PUB-080218-3; (increased size) TL + MO1-chrd ZDB-PUB-080218-3; 1 more
- clec14a (C-type lectin domain containing 14A): (decreased amount) clec14a<ci15/ci15> ZDB-PUB-190407-5
- crcp (CGRP receptor component): (cell population proliferation decreased occurrence) crcp<hkz8/hkz8> ZDB-PUB-160507-8; (apoptotic process increased occurrence) crcp<hkz8/hkz8> ZDB-PUB-160507-8
- csrnp1a (cysteine and serine rich nuclear protein 1a): (blood cell decreased amount) AB/TU + MO2-csrnp1a ZDB-PUB-130125-16; (blood cell decreased amount) AB/TU + MO1-csrnp1a ZDB-PUB-130125-16
- cxcl8a (C-X-C motif chemokine ligand 8a): (hematopoietic multipotent progenitor cell increased amount) cxcl8a<uwm25/uwm25>; cz2010Tg ZDB-PUB-170330-3; (hematopoietic stem cell increased amount) cxcl8a<uwm25/uwm25>; cz2010Tg ZDB-PUB-170330-3
- cxxc1b (CXXC finger protein 1b): (apoptotic) WT + MO1-cxxc1b ZDB-PUB-061020-25
- ddx46 (DEAD-box helicase 46): (hematopoietic stem cell decreased distribution) ddx46<hi2137Tg/hi2137Tg> ZDB-PUB-130605-3
- dre-mir-462 (microRNA 462): (increased size) WT + MO1-dre-mir-462 ZDB-PUB-181127-30; (apoptotic) WT + MO1-dre-mir-462 ZDB-PUB-181127-30; (increased distribution) WT + MO1-dre-mir-462 ZDB-PUB-181127-30; 1 more
- dre-mir-731 (microRNA 731): (increased distribution) WT + MO1-dre-mir-731 ZDB-PUB-181127-30; (decreased distribution) WT + MO1-dre-mir-731 ZDB-PUB-181127-30; (apoptotic) WT + MO1-dre-mir-731 ZDB-PUB-181127-30; 1 more
- etv6 (ETS variant transcription factor 6): (decreased amount) WT + MO1-etv6 ZDB-PUB-141005-5; (decreased amount) WT + MO2-etv6 ZDB-PUB-141005-5
- ezh2 (enhancer of zeste 2 polycomb repressive complex 2 subunit): (decreased amount) ezh2<sa1199/sa1199> ZDB-PUB-180223-19; (decreased distribution) ezh2<sa1199/sa1199>; i114Tg ZDB-PUB-180223-19; (decreased distribution) ezh2<sa1199/sa1199>; hkz04tTg ZDB-PUB-180223-19
- f3b (coagulation factor III, tissue factor b): (decreased size) AB + MO1-f3b ZDB-PUB-111117-25
- fgf1a (fibroblast growth factor 1a): (increased size) WT + MO1-fgf1a + MO2-fgf1a ZDB-PUB-070122-40
- fgf21 (fibroblast growth factor 21): (decreased amount) AB + MO1-fgf21 ZDB-PUB-121206-1
- gata1a (GATA binding protein 1a): (absent) TL + MO1-gata1a ZDB-PUB-161025-28; (decreased amount) TL + MO1-gata1a ZDB-PUB-161025-28; (increased amount) AB + MO1-gata1a ZDB-PUB-140724-10; 2 more
- gfi1aa (growth factor independent 1A transcription repressor a): (decreased amount) gfi1aa<sa11633/sa11633> ZDB-PUB-181013-3; (decreased amount) gfi1aa<qmc551Gt/qmc551Gt> ZDB-PUB-181013-3
- gja1b (gap junction protein alpha 1b): (vacuolated) WT + MO5-gja1b ZDB-PUB-091221-32
- hemgn (hemogen): (decreased amount) cz3325Tg + MO1-hemgn ZDB-PUB-180814-1
- hmgcs1 (3-hydroxy-3-methylglutaryl-CoA synthase 1 (soluble)): (decreased amount) hmgcs1<vu57/vu57> ZDB-PUB-190418-4; (increased amount) hmgcs1<vu57/vu57> ZDB-PUB-190418-4; (increased distribution) hmgcs1<vu57/vu57> ZDB-PUB-190418-4
- igf2a (insulin like growth factor 2a): (distended) AB + MO1-igf2a ZDB-PUB-090921-16
- igf2b (insulin like growth factor 2b): (distended) AB + MO3-igf2b ZDB-PUB-090921-16
- irf4a (interferon regulatory factor 4a): (neutrophil increased amount) WT + MO1-irf4a ZDB-PUB-150825-50; (macrophage increased amount) WT + MO1-irf4a ZDB-PUB-150825-50; (leukocyte increased amount) hkz04tTg + MO1-irf4a ZDB-PUB-150825-50; 3 more
- jag1a (jagged canonical Notch ligand 1a): (hematopoietic multipotent progenitor cell decreased amount) la2Tg; s843Tg + MO2-jag1a ZDB-PUB-160809-6
- kdm1a (lysine demethylase 1a): (decreased distribution) kdm1a<it627/it627> (AB) ZDB-PUB-200524-19
- kdm6bb (lysine demethylase 6B b): (increased amount) WT + MO5-kdm6bb ZDB-PUB-180130-15; (decreased amount) WT + MO5-kdm6bb ZDB-PUB-180130-15
- klf6a (KLF transcription factor 6a): (posterior region decreased amount) TU + MO1-klf6a ZDB-PUB-170815-11; (posterior region decreased amount) klf6a<ioz102/ioz102> ZDB-PUB-170815-11
- lclat1 (lysocardiolipin acyltransferase 1): (decreased amount) WT + MO3-lclat1 ZDB-PUB-141005-5
- linc-tr: (decreased amount) WT + MO2-linc-tr ZDB-PUB-140410-20
- mir223 (microRNA 223): (hematopoietic multipotent progenitor cell increased amount) mir223<ya304/ya304> ZDB-PUB-170330-6; (hematopoietic multipotent progenitor cell increased amount) mir223<ya303/ya303> ZDB-PUB-170330-6
- myd88 (MYD88 innate immune signal transduction adaptor): (hematopoietic cell decreased amount) la2Tg + MO1-myd88 ZDB-PUB-141230-19; (hematopoietic multipotent progenitor cell decreased amount) myd88<hu3568/hu3568> ZDB-PUB-141230-19; (hematopoietic cell decreased amount) la2Tg + CRISPR1-myd88 + CRISPR2-myd88 + CRISPR3-myd88 + CRISPR4-myd88 + CRISPR5-myd88 ZDB-PUB-141230-19
- ncoa2 (nuclear receptor coactivator 2): (aplastic) WT + MO1-ncoa2 ZDB-PUB-080306-17
- nfkb2 (nuclear factor of kappa light polypeptide gene enhancer in B-cells 2 (p49/p100)): (hematopoietic cell decreased amount) la2Tg + CRISPR1-nfkb2 + CRISPR2-nfkb2 + CRISPR3-nfkb2 + CRISPR4-nfkb2 + CRISPR5-nfkb2 ZDB-PUB-141230-19
- nfkbiaa (nuclear factor of kappa light polypeptide gene enhancer in B-cells inhibitor, alpha a): (hematopoietic cell increased amount) la2Tg + MO1-nfkbiaa ZDB-PUB-141230-19
- npas4l (neuronal PAS domain protein 4 like): (decreased size) npas4l<bns59/bns59> ZDB-PUB-160716-21; (decreased amount) npas4l<s5/s5> ZDB-PUB-160716-21; (decreased distribution) npas4l<bns59/bns59> ZDB-PUB-160716-21; 3 more
- p2ry12 (purinergic receptor P2Y12): (increased distribution) p2ry12<sih3/sih3>; rj6Tg (TU) ZDB-PUB-200620-14; (increased distribution) p2ry12<sih3/sih3> (TU) ZDB-PUB-200620-14
- paf1 (PAF1 homolog, Paf1/RNA polymerase II complex component): (decreased distribution) paf1<z24/z24> ZDB-PUB-191201-2
- prr7 (proline rich 7 (synaptic)): (increased size) WT + MO1-prr7 ZDB-PUB-171019-21
- racgap1 (Rac GTPase activating protein 1): (spatial pattern) racgap1<ta52a/ta52a> ZDB-PUB-160625-7
- rbpms (RNA binding protein, mRNA processing factor): (nucleate erythrocyte decreased amount) WT + MO1-rbpms ZDB-PUB-161227-7
- rela (RELA proto-oncogene, NF-kB subunit a): (hematopoietic cell decreased amount) la2Tg + CRISPR1-rela + CRISPR2-rela + CRISPR3-rela + CRISPR4-rela + CRISPR5-rela ZDB-PUB-141230-19
- rpl11 (ribosomal protein L11): (hematopoietic multipotent progenitor cell decreased amount) rpl11<hi3820bTg/hi3820bTg> ZDB-PUB-101201-41; (cell population proliferation decreased occurrence) WT + MO1-rpl11 ZDB-PUB-150626-6; (decreased amount) WT + MO1-rpl11 ZDB-PUB-150626-6
- rps19 (ribosomal protein S19): (erythroblast increased amount) WT + MO2-rps19 ZDB-PUB-080610-9
- runx1 (RUNX family transcription factor 1): (absent) WT + MO1-runx1 ZDB-PUB-150825-50
- sbds (SBDS ribosome maturation factor): (neutrophil absent) WT + MO4-sbds + MO4-tp53 ZDB-PUB-120809-10; (neutrophil absent) WT + MO4-sbds ZDB-PUB-120809-10
- selp (selectin P): (hematopoietic stem cell decreased amount) la2Tg + MO1-selp ZDB-PUB-150502-2
- septin9a (septin 9a): (increased accumulation blood) WT + MO2-septin9a ZDB-PUB-100601-5; (increased accumulation blood) WT + MO1-septin9a ZDB-PUB-100601-5
- six2a (SIX homeobox 2a): (increased width) WT + MO2-six2a ZDB-PUB-080306-31; (increased width) WT + MO1-six2a ZDB-PUB-080306-31
- smad2 (SMAD family member 2): (increased size) ia16Tg + MO2-smad2 ZDB-PUB-141007-1
- smad3a (SMAD family member 3a): (increased size) ia16Tg + MO1-smad3a ZDB-PUB-141007-1
- smad3b (SMAD family member 3b): (increased size) WT + MO1-smad3b ZDB-PUB-071129-9; (increased size) ia16Tg + MO3-smad3b ZDB-PUB-141007-1
- smad4a (SMAD family member 4a): (increased size) ia16Tg + MO3-smad4a ZDB-PUB-141007-1
- sox17 (SRY-box transcription factor 17): (decreased amount) WT + MO4-sox17 ZDB-PUB-110713-14
- sparc (secreted protein, acidic, cysteine-rich (osteonectin)): (decreased amount) AB + MO3-sparc ZDB-PUB-121206-1; (decreased amount) AB + MO2-sparc ZDB-PUB-121206-1; (decreased amount) AB + MO2-sparc + MO4-tp53 ZDB-PUB-121206-1; 1 more
- spi1b (Spi-1 proto-oncogene b): (increased amount) AB + MO1-spi1b ZDB-PUB-140724-10
- supt5h (SPT5 homolog, DSIF elongation factor subunit): (hematopoietic multipotent progenitor cell decreased amount) supt5h<m806/m806>; la2Tg ZDB-PUB-160816-12; (thrombocyte decreased amount) supt5h<m806/m806>; la2Tg ZDB-PUB-160816-12
- taf3 (TAF3 RNA polymerase II, TATA box binding protein (TBP)-associated facto): (erythroid lineage cell decreased amount) WT + MO1-taf3 ZDB-PUB-090929-8
- tbpl2 (TATA box binding protein like 2): (erythroid lineage cell decreased amount) WT + MO1-tbpl2 ZDB-PUB-090929-8
- tbx16 (T-box transcription factor 16): (absent) tbx16<b104/b104> ZDB-PUB-991102-12
- tet2 (tet methylcytosine dioxygenase 2): (erythroid progenitor cell decreased amount) AB + MO1-tet2 ZDB-PUB-140303-33
- tgfbr2b (transforming growth factor beta receptor 2b): (hematopoietic multipotent progenitor cell decreased amount) la2Tg; s843Tg + MO1-tgfbr2b ZDB-PUB-160809-6
- tlr4bb (toll-like receptor 4b, duplicate b): (hematopoietic cell decreased amount) la2Tg + MO1-tlr4bb ZDB-PUB-141230-19; (hematopoietic cell decreased amount) la2Tg + CRISPR1-tlr4bb + CRISPR2-tlr4bb + CRISPR3-tlr4bb + CRISPR4-tlr4bb + CRISPR5-tlr4bb ZDB-PUB-141230-19
- trim33 (tripartite motif containing 33): (physical object quality) trim33<tg234/tg234> ZDB-PUB-100719-19
- uchl5 (ubiquitin carboxyl-terminal hydrolase L5): (increased amount) WT + MO2-uchl5 ZDB-PUB-161215-13

Further genes annotated to more specific terms (59):
aida, bmpr1aa, brf1a, camk4, cdx4, cfap251, cisha, csf1ra, csf3b, cxcr1, cxcr2, ddx18, ddx41, drc9, drll.3, eng, fer, fras1, frem2b, gata2a, gna13b, irf8, kalrna, kalrnb, kif1b,
kri1, lrrc8aa, lrrc8ab, lyn, med12, meis1b, mfn2, myb, nampt1, nfil3, nol9, npc1, pbx1a, pdia5, psmd13, ptpn6, rad51, rcor1, rnf4, sae1, satb1b, sf3b1, sirt2, smad1, smoc2,
socs1a, sod2, spi1a, tbl3, tjp3, ube2ib, usb1, wasla, waslb
